NFKB2 (nuclear factor kappa B subunit 2)
Homo sapiens, ChEA3 tissue library, prostate

Content: genes co-expressed with the factor in samples of this tissue

Co-expressed genes (300):
RELB, CEBPB, TNIP1, MAFK, MAFG, ICAM1, ITPKA, RELA, SEMA4B, NKX2-8, TRIP10, KIFC3, MYH9, BCL9L, HGS, MED15, MMP17, LDLR, SBNO2, DPP9, DAPK3, LAMB3, BCAR1, GTPBP2, PFKP,
YBX2P1, REXO1, NIBAN2, CHRNB1, MUS81, NFKBIE, MAP3K10, MAPK7, MISP, ARHGEF1, INF2, GFPT2, MVD, PPP1R18, SACK1G, AMOTL2, NTN1, FMNL1, TNFAIP2, LIF, TLNRD1, TOR4A, MELTF, IL11, ABTB2,
TICAM1, PSORS1C2, MINK1, NAB2, IER5, JOSD1, RUSC2, ZNF219, CEP170B, RP11-736N17.11, FSTL3, TUBB6, TEKTIP1, RHBDF2, ERF, SPNS2, SBK3, POLG, TRIM8, FOXE1, CMIP, TRIM47, TFE3, CDC42EP1, IER3,
SDC4, SHB, BCL3, RAB34, XXBAC-BPG246D15.9, PPARD, FRMD8, PROSER2, NFKBIB, INPP5E, FBXL19, CDKN2A, SLC75A1, FLII, DHX38, CAPN15, LMNA, UBC, WDR1, NKX2-1, CAVIN1, SETD1A, TAP2, NXN, PITPNM2,
TNIP2, TRADD, GNL1, C11orf68, MAPKAPK2, KIRREL1, PPP2R5B, MIER2, TNFRSF12A, PLEKHG4, CTTN, TMEFF1, TCIRG1, KLC2, FOXD1, PKM, IL15RA, UPP1, ADAM8, C19orf33, LSR, AGRN, PDXK, LEMD2, SMOX,
LRP10, JDP2, TUFT1, MKRN6P, CHST15, CTD-2319I12.3, DHCR7, SH3GL1, TNFRSF1A, OSMR, PDE4A, SLC39A13, RPS6KA4, UBALD2, PVR, PML, AJUBA, ATXN2L, CIC, RARA, AKAP17A, DCAF15, MGAT4B, ARHGAP45, TJP2,
BCAN, TPCN1, ZC3H18, DTX2, AGPAT2, ANKRD9, FHOD1, RELT, TMEM259, MVP, LZTR1, SSH1, VSIR, SIRT7, ELF4, CACTIN, CARD19, SFN, IL4R, RCE1, PGS1, AXIN1, SLC16A3, TPBG, TRIP6,
TSPAN4, PFKFB3, RAB11FIP5, SLC25A28, EFHD2, CAMTA2, HAPLN3, MICALL1, MSLNL, KCND1, LRFN4, GIPC1, FNDC11, FZR1, OPTN, CSNK1G2, ZDHHC8, AIFM2, VAT1, ARHGEF18, GLIS2, CCDC71L, STX4, NLGN2, OGFR,
B4GALNT3, ZNF598, UCHL1, PRSS22, ITPR3, FAM219A, TBC1D10B, SLC1A5, RARG, CERCAM, ARHGEF2, ARHGAP23, MST1R, AC009238.8, ACTN4, SPINDOC, TJAP1, ZDHHC7, KDM2A, ITPRIP, ARPC1B, POLRMT, NAGS, TAP1, SIPA1,
TGM2, CHMP1A, CMTM3, UBTD1, VPS9D1, CUEDC1, UBALD1, SLC16A13, MDFI, ATP10A, ATG2A, PITPNM1, ZSWIM4, PXN, CALB2, METRNL, DEDD2, CDC34, EML3, UTS2R, PI4K2A, EPS8L2, SCX, NPLOC4, GRB7,
SLC39A1, BTG3, THOC6, ANKRD33B, PLD2, RP1-85D24.1, ZYX, DUSP5, AKR1B1, GSK3A, MOGS, CIZ1, EPHA2, SHC1, MTCL1, BARHL2, ABL1, RBM42, STARD3, BMP1, PISD, PLCD3, TTC7A, TYMP, PFN1,
R3HDM4, ADCY3, RP11-443P15.2, EGLN2, CARD10, TRAF2, IFFO2, SMAD3, APBA3, AMN, PI4KAP2, SLC12A4, SPAG4, CSNK1E, RAVER1, RAPGEF1, TLN1, CHAC1, FHL2, FDPS, PTBP1, LHX1, CPNE2, AHNAK2, NNMT
